# response to muscle stretch (GO:0035994)

Organism: Homo sapiens
Source: miEAA, GO Annotations indirect mature

microRNAs (137):
- hsa-miR-500a-5p
- hsa-miR-6888-5p
- hsa-miR-9-3p
- hsa-miR-520g-3p
- hsa-miR-494-3p
- hsa-miR-106b-5p
- hsa-miR-3148
- hsa-miR-6129
- hsa-miR-6499-3p
- hsa-miR-3135a
- hsa-miR-6818-5p
- hsa-miR-21-5p
- hsa-miR-181a-5p
- hsa-miR-92b-3p
- hsa-miR-203a-3p
- hsa-miR-490-5p
- hsa-miR-603
- hsa-miR-15a-5p
- hsa-miR-8485
- hsa-miR-507
- hsa-miR-1825
- hsa-miR-155-5p
- hsa-let-7b-5p
- hsa-miR-297
- hsa-miR-3924
- hsa-miR-335-5p
- hsa-miR-511-3p
- hsa-miR-4322
- hsa-miR-122-5p
- hsa-miR-4271
- hsa-miR-4668-3p
- hsa-miR-3978
- hsa-miR-5010-3p
- hsa-miR-590-3p
- hsa-miR-557
- hsa-miR-6728-3p
- hsa-miR-16-5p
- hsa-miR-5693
- hsa-miR-32-5p
- hsa-miR-3126-5p
- hsa-miR-373-3p
- hsa-miR-4775
- hsa-miR-148b-3p
- hsa-miR-644a
- hsa-miR-567
- hsa-miR-574-5p
- hsa-miR-512-3p
- hsa-miR-6828-3p
- hsa-miR-146a-3p
- hsa-miR-4265
- hsa-miR-3622a-5p
- hsa-miR-1226-5p
- hsa-miR-8080
- hsa-miR-6734-5p
- hsa-miR-1304-5p
- hsa-miR-25-3p
- hsa-miR-1-3p
- hsa-miR-375-3p
- hsa-miR-3973
- hsa-miR-4766-5p
- hsa-miR-19b-2-5p
- hsa-miR-4533
- hsa-miR-199a-5p
- hsa-miR-199b-5p
- hsa-miR-513c-3p
- hsa-miR-4747-5p
- hsa-miR-6780b-5p
- hsa-miR-19a-3p
- hsa-miR-6875-5p
- hsa-miR-19b-1-5p
- hsa-miR-3194-3p
- hsa-miR-561-3p
- hsa-miR-4296
- hsa-miR-147a
- hsa-miR-31-5p
- hsa-miR-6822-3p
- hsa-miR-124-3p
- hsa-miR-6783-5p
- hsa-miR-7845-5p
- hsa-miR-4423-3p
- hsa-miR-331-3p
- hsa-miR-4699-3p
- hsa-miR-190a-3p
- hsa-miR-548an
- hsa-miR-1305
- hsa-miR-4683
- hsa-miR-9500
- hsa-miR-6124
- hsa-miR-2113
- hsa-miR-4433b-3p
- hsa-miR-3150b-3p
- hsa-miR-6133
- hsa-miR-6847-5p
- hsa-miR-6127
- hsa-miR-513a-3p
- hsa-miR-15b-5p
- hsa-let-7c-5p
- hsa-miR-4510
- hsa-miR-186-3p
- hsa-miR-103b
- hsa-miR-5196-5p
- hsa-miR-4784
- hsa-miR-4455
- hsa-miR-6805-3p
- hsa-miR-5582-5p
- hsa-miR-139-5p
- hsa-miR-3911
- hsa-miR-4725-3p
- hsa-miR-185-5p
- hsa-miR-3606-3p
- hsa-miR-8057
- hsa-miR-520h
- hsa-miR-19a-5p
- hsa-miR-410-3p
- hsa-miR-767-3p
- hsa-miR-10b-5p
- hsa-miR-760
- hsa-miR-6130
- hsa-miR-92a-3p
- hsa-miR-599
- hsa-miR-195-5p
- hsa-miR-5691
- hsa-miR-6867-5p
- hsa-miR-2052
- hsa-miR-6834-5p
- hsa-miR-223-5p
- hsa-miR-558
- hsa-miR-4446-5p
- hsa-miR-584-3p
- hsa-miR-8068
- hsa-miR-5011-5p
- hsa-miR-422a
- hsa-miR-4282
- hsa-miR-19b-3p
- hsa-miR-3161
- hsa-miR-501-5p
- hsa-miR-17-5p
